# mitotic recombination-dependent replication fork processing (GO:1990426)

Organism: Homo sapiens
Source: miEAA, GO Annotations indirect mature

microRNAs (12):
- hsa-miR-128-3p
- hsa-miR-192-5p
- hsa-miR-215-5p
- hsa-miR-4691-3p
- hsa-miR-4307
- hsa-miR-17-5p
- hsa-miR-122-5p
- hsa-miR-578
- hsa-miR-526b-5p
- hsa-miR-3157-5p
- hsa-miR-1245a
- hsa-miR-146a-5p
